Organism: Homo sapiens
Source: Enrichr library Rare Diseases GeneRIF ARCHS4 Predictions
Set type: genes associated with a disease
Resource: https://www.ncbi.nlm.nih.gov/gene/about-generif

Genes (200):
ABCC1 ABCD1 ACTN1 ACTR3 ADAM9 ADGRA2 ANO6 ANTXR2 ANXA11 ANXA5 ANXA6 ARHGAP31 ARHGEF11 ARHGEF2 ATP13A3 BCL3 C1R C1S CAPN2 CAPZB CAVIN1 CD151 CD248 CD68 CD81
CEBPB CHMP4B CHPF2 CKAP4 CMKLR1 COL12A1 COL16A1 COL5A1 COL6A1 COL6A2 COL6A3 CRIM1 CTSB CTSL CTSZ CYFIP1 DAB2 DDR2 DRAM1 DSE ECE1 EFEMP2 EHBP1L1 EHD1 EHD2
EHD4 ELF4 EMILIN1 EMILIN2 EMP1 ENG EPAS1 EVC EXT1 FAM20C FBLN2 FBN1 FCGRT FKBP10 FLNA FN1 FNDC3B FOSL2 FRMD6 FSTL1 FURIN GAA GAS6 GNAI2 GNS
GRINA GRN H6PD HDLBP HEG1 HELZ2 HEXB ICAM1 IER3 IGF2R IGFBP4 IL13RA1 ISY1-RAB43 ITGB1 KHNYN KIRREL1 LAMA4 LAMB1 LAMB2 LAMC1 LAMP1 LASP1 LGALS1 LHFPL2 LMNA
LOXL2 LRP1 LRP10 LTBP2 MAN2B1 MAPKAPK2 METRNL MGAT1 MGAT4B MMP14 MMP2 MRC2 MSC MSN MVP MXRA8 MYH9 MYO1C MYO1E MYO9B MYOF NAGLU NDST1 NFKB2 NIBAN2
NID1 NOTCH2 NUCB1 OGFR PALM2AKAP2 PARVA PCOLCE PDCD1LG2 PDGFRB PFKFB3 PI4K2A PICALM PLAUR PLEKHM2 PLEKHO2 PLOD1 PLXNB2 PLXND1 PNPLA6 PPARD PPP1R18 PSAP PXDC1 RAB35 RAB5C
RAPGEF1 RCN3 RELB RRAS RRBP1 SBNO2 SDF4 SEC24D SEC61A1 SEPTIN9 SH3PXD2A SLC12A4 SLC15A3 SLC16A3 SLC39A7 SNX18 SNX33 SNX9 SPHK1 SPSB1 SQOR SRC STAT6 SUPT6H SZRD1
TBC1D2B TFE3 TGFBI TGFBR2 TGOLN2 TICAM1 TIMP2 TLN1 TMBIM1 TMEM127 TNFRSF1A TNIP1 TNS3 TPM4 TRAM2 TRIM25 TRIP10 TSPAN4 VASN VIM WDR1 ZC3H12A ZDHHC5 ZNFX1 ZYX

Gene set: Morphea
